# protein import

Organism: Canis lupus familiaris
Source: Gene Ontology annotations
Aspect: biological process
Evidence codes: IEA electronic annotation

The targeting and directed movement of proteins into a cell or organelle. Not all import involves an initial targeting event.

Genes annotated directly: involved in, IEA (5):
- LRP2 (LDL receptor related protein 2)
- CHRD (chordin)
- APOE (apolipoprotein E)
- PRF1 (perforin 1)
- CLU (clusterin)

Identifier: GO:0017038
Synonyms: protein uptake
Parent terms: is a protein transport
